Relations of Homo sapiens TSPAN33 in MSigDB transcription factor motif sets, through Pathway Commons

TSPAN33 has its expression controlled by FOXO3; MAZ; MYOD1; ONECUT1; PGR; REPIN1; TAL1; TCF3; TCF4; TEAD1; TFAP2C; ZEB1.